Set: Beta-oxidation Of pristanoyl-CoA R-HSA-389887
Species: Homo sapiens
Database: Enrichr library Reactome 2022
Set type: genes taking part in a curated pathway
Resource: https://reactome.org/download-data

Genes (9):
ACOT8, ACOX2, ACOX3, ACOXL, AMACR, CRAT, CROT, HSD17B4, SYCP2
